Relations of Homo sapiens NKRF in MSigDB transcription factor motif sets, through Pathway Commons

NKRF has its expression controlled by CDX2; GTF2A1; GTF2A2; POU2F1.